Diastolic Hypertension
Homo sapiens, Harmonizome dataset DisGeNET Gene-Disease Associations

Link: https://www.disgenet.org/browser/0/1/0/C0235222
Set type: disease
Association: gene-disease associations curated from genetic association studies
Measurement: genetic association by data aggregation from genome-wide association and other genetic association studies

Genes (21):
KCNMA1 DBP LTA AGT IFNG SHBG SARDH EPO SELENBP1 ESR2 REN B3GNT2 SORD QTGAL SDS SDHB CCHCR1 KCNMB1 KDR VEGFA ACE
